# Lidocaine (Local Anaesthetic) Action Pathway

Organism: Homo sapiens
Source: SMPDB, Enrichment Map gene sets

Genes (32):
ADRA1A ATP1A1 ATP1A2 ATP1A3 ATP1A4 ATP1B1 ATP1B2 ATP1B3 ATP1B4 CACNA1A CACNA2D2 CACNB1 CHRNA4 CHRNB2 CYP1A2 CYP3A4 DRD1 FXYD2 GRIN1 GRIN2A GRIN3A HTR1A KCND2 KCNIP2 OPRM1
PCSK2 POMC SCN10A SCN1B SLC6A2 SLC6A3 SLC6A4

Identifier: SMP0000398
